# intrahepatic cholestasis

Organism: Rattus norvegicus
Source: Alliance of Genome Resources disease annotations
Evidence codes: IDA direct assay; IEA electronic annotation; IEP expression pattern

A cholestasis characterized by impairment of the bile flow caused by obstruction located in liver.

Associated genes (15):
- Abcb11 (ATP binding cassette subfamily B member 11): implicated via orthology, IEA based on ABCB11 (Hsa)
- Abcb4 (ATP binding cassette subfamily B member 4): implicated via orthology, IEA based on ABCB4 (Hsa), Abcb4 (Mmu)
- Atp8b1 (ATPase phospholipid transporting 8B1): implicated via orthology, IEA based on ATP8B1 (Hsa); IEA based on Atp8b1 (Mmu)
- Cxcl2 (C-X-C motif chemokine ligand 2): marker, IEP PMID:18364083
- Entpd1 (ectonucleoside triphosphate diphosphohydrolase 1): marker, IEP PMID:11383876
- Hsd3b7 (hydroxy-delta-5-steroid dehydrogenase, 3 beta- and steroid delta-isomerase 7): implicated via orthology, IEA based on HSD3B7 (Hsa)
- Il17f (interleukin 17F): marker, IEP PMID:28646179
- Ltc4s (leukotriene C4 synthase): marker, IEP PMID:31115536
- Nr0b2 (nuclear receptor subfamily 0, group B, member 2): marker, IEP PMID:18578998
- Nr1h4 (nuclear receptor subfamily 1, group H, member 4): implicated, IDA PMID:15644430
- Slc22a1 (solute carrier family 22 member 1): marker, IEP PMID:19002567
- Slc22a2 (solute carrier family 22 member 2): marker, IEP PMID:19002567
- Slc25a12 (solute carrier family 25 member 12): implicated via orthology, IEA based on AGC1 (Sce)
- Slc25a13 (solute carrier family 25 member 13): implicated via orthology, IEA based on AGC1 (Sce)
- Slc25a18 (solute carrier family 25 member 18): implicated via orthology, IEA based on AGC1 (Sce)

Further genes annotated to more specific terms (99):
Ren, Foxp3, Pde5a, Il4, Hamp, Alpp, Col1a1, Cpeb1, Atp8b4, Sema7a, Vps33b, Hdac3, Nr3c1, Entpd2, Atp8b5, Cenpb, Gch1, Il6, Muc2, Tnf, Cdkn1a, Mir223, Hhip, Ca1, Usp53,
Atp10d, Abca1, Tjp2, Ctla4, Ccl5, Utp4, Nup62, Ppargc1a, Kif12, Lepr, Vdr, Atp8b2, Tlr9, Il10, Rhoa, Slco1a1, Vegfa, Il10ra, Zfyve19, Aqp4, Atp10b, Sod2, Slco1c1, Atp8b3, Agt,
Mmp3, Jak2, Ca2, Alpl, Cd14, Rock2, Nos2, Sell, Pskh1, Il18, Mmp9, Abcc2, Lbr, Ccn2, Icam1, Rela, RT1-Ba, Cd68, Rps6kb1, Hmox1, Akp3, Amacr, Ace, Notch2, Mas1,
Cpeb4, Fas, Stat4, Myo5b, Dag1, Lep, Atp10a, Zc3h12a, Dnase1, Jag1, Il1b, Il12rb1, Mmp2, Ifng, Ace2, Nos3, Mir21, Il12a, Slc51a, Map3k14, Alpi, Krt18, Msn, Mmp13

Identifier: DOID:1852
Synonyms: intrahepatic bile duct obstruction; Intrahepatic Biliary Stases; Intrahepatic Biliary Stasis; intrahepatic cholestases; neonatal intrahepatic cholestasis
Parent terms: is a cholestasis; is a liver disease
Child terms with annotated genes: progressive familial intrahepatic cholestasis (20); intrahepatic cholestasis of pregnancy (4); benign recurrent intrahepatic cholestasis (2); congenital bile acid synthesis defect 4 (1); primary biliary cholangitis (80); Alagille syndrome (2)
